YBX3 (Y-box binding protein 3)
Homo sapiens, ChEA3 tissue library, fibroblast

Content: genes co-expressed with the factor in samples of this tissue

Co-expressed genes (300):
MTA1, PABPC1, ATF3, SF3A1, PER1, SLC6A8, GOLM1, CTDNEP1, CHERP, NDRG1, FYN, PABPC4, ATXN2L, SRRM2, SF1, CIZ1, CHTF8, KHSRP, SERPING1, ZMIZ2, JUN, SAFB, CASC3, PTBP1, ATP1A1,
ABL1, POLR2A, SF3A2, BSG, PYGO2, PCBP2, ZNF703, CPSF7, RNF19B, CNOT3, FBRSL1, GRK2, JUNB, KHDRBS1, PRCC, CEBPB, NLGN2, ERF, PBX2, RPL28, HEY2, TCF3, RPS2, BTBD2, CARM1,
C11orf96, SH3PXD2B, ZNF777, TSC22D3, ARC, MCL1, TSKU, MEN1, GSK3A, TMEM259, USF2, HDGF, TYMP, MAML1, CRTC2, ZIC5, SCRIB, HSF1, PRRC2A, CLSTN1, PRR12, DNAJB1, PES1, H1-0, NSMF,
DVL3, ELK1, PRKCSH, RPS2P5, HIRA, HNRNPUL1, NOP53, TTLL12, TGFB3, NRARP, IQSEC1, UBD, MED25, INTS1, PNRC1, PTOV1, UBALD1, GNAS, MYC, PRKACA, FBRS, NUCB1, NCK2, KDELR1, ENPEP,
ZNF592, SNX10, GRAMD1A, ZFP36, JUND, SELENON, ATN1, BHLHE40, PPDPF, NHSL3, CD74, RAB11B, NCOR2, GANAB, UBTF, VAV2, MFSD12, NELFB, SAMD1, ACIN1, CLUH, USP19, SLAMF8, ATP13A1, CLPTM1,
HNRNPD, CREG1, SCAP, MARK2, RPL6, FOXP4, PIM3, FOXC1, GDI1, DLST, MOGS, RAVER1, WASF2, HNRNPA3, DDIT4, WDR6, STRN4, WIZ, TNIP1, GUCY1A1, CCDC97, ZNF598, RPL7A, WBP11, ZNF358,
PPP6R1, CSNK1D, CPSF1, PRMT2IP, SNRNP70, MAPKAPK2, SFRP2, SBNO2, RPS17, PCGF2, VEGFA, NADK, ENTR1, SCAF1, DLL1, RASD1, MEF2D, FOSL2, STK24, KDM2A, PTPRA, ZNF865, RCC2, CHST15, YBX1,
UBA1, DGCR2, DNM2, SH2D2A, VARS1, CTDSP2, SCAF4, SKI, XIRP1, TRAF7, MAST2, BAG6, PML, RALGDS, CMTM8, ADAM15, STX5, SRSF9, SMARCD1, COL6A1, CSRNP1, PELP1, CPXM1, RAPGEF1, EPS8L2,
SAMD4B, TELO2, PFKFB3, HLA-DRA, SRRT, CDC42EP1, ZFHX3, KAT2A, XXBAC-BPG181B23.6, KMT2B, TGFB1, ITPKC, RPL11, EEF1G, PCBP1, PLEKHM2, GIT1, OR2I1, PTGDR, ITPRIP, SIK3, WHRN, PHC2, FMOD, MID1IP1,
CCAR2, MINK1, CDK16, ARRDC2, AGAP3, TRABD, SSRP1, TAB2, RPL4, AEBP1, SPINDOC, BCOR, PIM1, NID1, CSNK1G2, PRPF19, SERBP1, PPP5C, MGRN1, ILF3, TMEM184B, BOP1, UBAP1, TAF15, HNRNPM,
C4A, DUSP15, EPHX1, SPARCL1, CD276, HEY1, MDC1, CIC, MARCKSL1, GAA, TRIM28, ZDHHC8, BCAR1, MAZ, RTN4RL2, GRINA, EMD, DGKZ, HLA-DRB1, FOXO4, SNRNP200, SOCS3, RPL29, SMG7, IRAK1,
RNF144A, AL589743.1, ST3GAL4, PTPRU, ATP2A2, ZNF768, IRF8, OLFML2B, EEF2, PHF8, E2F4, SYMPK, H1-10, WDR82, RPS9, HS6ST2, CDC42BPB, TBC1D10B, SLC9A1, UPF1, TRIP10, JAG2, SYNGAP1, APH1A, POM121C
